# Charcot-Marie-Tooth disease axonal type 2K

Organism: Homo sapiens
Source: Rat Genome Database disease ontology annotations
Evidence codes: EXP inferred from experiment; IAGP association of genotype and phenotype; ISS sequence or structural similarity

A Charcot-Marie-Tooth disease type 2 that has material basis in homozygous or compound heterozygous mutation in the GDAP1 gene on chromosome 8q.

Genes annotated directly (5):
- GDAP1 (ganglioside induced differentiation associated protein 1): EXP from CTD; IAGP from ClinVar; IAGP from OMIM; 19 more
- JPH1 (junctophilin 1): EXP from CTD; IAGP from ClinVar; IAGP from OMIM; 1 more
- COL5A1 (collagen type V alpha 1 chain): IAGP from ClinVar PMID:25326637
- LOC101448202 (uncharacterized LOC101448202): IAGP from ClinVar PMID:25326637
- BICD2 (BICD cargo adaptor 2): IAGP from ClinVar PMID:21208200

Identifier: DOID:0110167
Synonyms: ARCMT2K; autosomal recessive axonal Charcot-Marie-Tooth disease disease type 2K; autosomal recessive axonal CMT4C4; autosomal recessive Charcot-Marie-Tooth disease with hoarseness; Charcot-Marie-Tooth disease, autosomal dominant, type 2K; Charcot-Marie-Tooth disease, axonal, autosomal recessive, Type 2K
Parent terms: is a Charcot-Marie-Tooth disease type 2; is a autosomal dominant disease; is a autosomal recessive disease
